neuronal intranuclear inclusion disease
Mus musculus, Alliance of Genome Resources disease annotations

A neurodegenerative disease that is characterized by a wide range of clinical manifestations, including pyramidal and extrapyramidal symptoms, cerebellar ataxia, cognitive decline and dementia, peripheral neuropathy, and autonomic dysfunction, and that has material basis in heterozygous repeat expansion (CGG) in the 5-prime untranslated region of the NOTCH2NLC gene on chromosome 1q21.

Identifier: DOID:0081294
Synonyms: NIID
Parent terms: is a autosomal dominant disease; is a neurodegenerative disease
Evidence codes: IEA electronic annotation

Associated genes (1):
- Optn (optineurin): marker via orthology, IEA based on OPTN (Hsa)
